Organism: Canis lupus familiaris
Source: Gene Ontology annotations
Aspect: biological process
Evidence codes: IEA electronic annotation

Genes annotated directly (2):
- NEK2 (NIMA related kinase 2): involved in, IEA
- CEP85 (centrosomal protein 85): involved in, IEA

Further genes annotated to more specific terms (3):
NSFL1C, RANBP1, UBXN2B

GO term: regulation of mitotic centrosome separation
Any process that modulates the frequency, rate or extent of the separation of duplicated centrosome components at the beginning of mitosis.
Identifier: GO:0046602
Parent terms: is a regulation of cell cycle process
Regulates: regulates mitotic centrosome separation
Child terms with annotated genes: positive regulation of mitotic centrosome separation (3)
